Organism: Homo sapiens
Source: miEAA, NPInter mature

microRNAs (25):
- hsa-miR-1206
- hsa-miR-1207-3p
- hsa-miR-124-3p
- hsa-miR-1248
- hsa-miR-137-3p
- hsa-miR-141-3p
- hsa-miR-155-3p
- hsa-miR-1909-3p
- hsa-miR-192-3p
- hsa-miR-200a-3p
- hsa-miR-218-1-3p
- hsa-miR-219a-1-3p
- hsa-miR-3174
- hsa-miR-329-3p
- hsa-miR-338-3p
- hsa-miR-362-3p
- hsa-miR-490-3p
- hsa-miR-503-3p
- hsa-miR-574-3p
- hsa-miR-615-3p
- hsa-miR-624-3p
- hsa-miR-671-3p
- hsa-miR-877-3p
- hsa-miR-93-3p
- hsa-miR-933

microRNA set: IGF2
